# regulation of mesenchymal stem cell differentiation

Organism: Bos taurus
Source: Gene Ontology annotations
Aspect: biological process
Evidence codes: IEA electronic annotation

Any process that modulates the frequency, rate or extent of mesenchymal stem cell differentiation.

Genes annotated directly (1):
- SLC4A11 (solute carrier family 4 member 11): involved in, IEA

Further genes annotated to more specific terms (3):
- GSK3B (glycogen synthase kinase 3 beta)
- NR6A1 (nuclear receptor subfamily 6 group A member 1)
- SOX9 (SRY-box transcription factor 9)

Identifier: GO:2000739
Parent terms: is a regulation of stem cell differentiation
Regulates: regulates mesenchymal stem cell differentiation
Child terms with annotated genes: negative regulation of mesenchymal stem cell differentiation (1); positive regulation of mesenchymal stem cell differentiation (2)
